# peripheral T cell tolerance induction

Organism: Sus scrofa
Source: Gene Ontology annotations
Aspect: biological process
Evidence codes: IBA biological aspect of ancestor; IEA electronic annotation

Tolerance induction of T cells in the periphery, in this case, any location in the body other than the thymus.

Genes annotated directly (1):
- AIRE (autoimmune regulator): involved in, IBA; IEA

Identifier: GO:0002458
Synonyms: peripheral T lymphocyte tolerance induction; peripheral T-cell tolerance induction; peripheral T-lymphocyte tolerance induction
Parent terms: is a T cell mediated immunity; is a peripheral tolerance induction; is a T cell tolerance induction
